Organism: Homo sapiens
Source: Enrichr library Rummagene transcription factors
Set type: gene sets mined from supplementary tables of open-access papers
Resource: https://rummagene.com/

Genes (10):
ADCY3, ADCY8, CFTR, CGA, CRH, CTNNA1, GALNT15, MYL9, RAMP1, SEMA3A

Gene list: PMC3102637-1471-2105-12-99-S2.XLSX-11 Sigpathways In AA P 0 001-Unnamed 8 TEAD1
Study: PMC3102637
